# alpha-1,4-mannosyltransferase activity

Organism: Arabidopsis thaliana
Source: Gene Ontology annotations
Aspect: molecular function
Evidence codes: IEA electronic annotation; ISS sequence or structural similarity

Catalysis of the transfer of a mannose residue to an oligosaccharide, forming an alpha-(1->4) linkage.

Genes annotated directly (1):
- PNT1 (mannosyltransferase family protein): enables, IEA; ISS PMID:15772281

Identifier: GO:0051751
Parent terms: is a mannosyltransferase activity
